# positive regulation of cellular extravasation

Organism: Homo sapiens
Source: Harmonizome dataset GO Biological Process Annotations 2025
Set type: biological process
Association: gene-biological process associations from curated gene annotations
Measurement: association by literature curation

Any process that activates or increases the frequency, rate, or extent of cellular extravasation. (Gene Ontology, GO_0002693)

Genes (13):
THY1, CCR2, RIPOR2, ADAM8, CD47, LYVE1, JAM3, ICAM1, AGER, XG, MDK, CD99, PLVAP

Link: http://amigo.geneontology.org/amigo/term/GO:0002693
